Gene set: Metastatic Hepatocellular Carcinoma
Species: Homo sapiens
Database: Harmonizome dataset DisGeNET Gene-Disease Associations
Link: https://www.disgenet.org/browser/0/1/0/C0744869
Set type: disease
Association: gene-disease associations curated from genetic association studies
Measurement: genetic association by data aggregation from genome-wide association and other genetic association studies

Genes (28):
ANXA7, CCR1, STK26, MMP9, EZR, TGFB1, CEACAM5, SPP1, CD82, NOTCH1, CEACAM3, HSPB3, PDGFRA, CEACAM7, AFP, SNAI1, STAT3, DKK1, ADAM17, ALB, SDC1, G6PC1, HSPB2, CCL15, PARP10,
HSPB1, UBE2J2, PSG2
